Leifsonia xyli subsp. xyli str. CTCB07: curated Gene Ontology annotations
Source: UniProt-GOA
Evidence codes: ISS sequence or structural similarity

glycerol metabolic process (biological process, GO:0006071)
- glpK (Glycerol kinase): involved in, ISS

5'-3' DNA helicase activity (molecular function, GO:0043139)
- dnaB (Replicative DNA helicase DnaB): enables, ISS

ATP hydrolysis activity (molecular function, GO:0016887)
- dnaB: enables, ISS

glycerol kinase activity (molecular function, GO:0004370)
- glpK: enables, ISS

glycine-tRNA ligase activity (molecular function, GO:0004820)
- glyQS (Glycine--tRNA ligase): enables, ISS

protein dimerization activity (molecular function, GO:0046983)
- glyQS: enables, ISS
